Compound: (S)-XY-05
Species: Homo sapiens
Database: Probes & Drugs

Targets (6):
- TIPARP (TCDD inducible poly(ADP-ribose) polymerase): inhibitor; biochemical pActivity 8.35
- TNKS2 (tankyrase 2): biochemical pActivity 6.16
- PARP12 (poly(ADP-ribose) polymerase family member 12): biochemical pActivity 6.18
- PARP2 (poly(ADP-ribose) polymerase 2): biochemical pActivity 6.52
- PARP10 (poly(ADP-ribose) polymerase family member 10): biochemical pActivity 6.42
- TNKS (tankyrase): biochemical pActivity 6.04
